Kinase: SYK (spleen associated tyrosine kinase)
Organism: Homo sapiens
Source: KEA3, PTMsigDB library
Content: substrates from PTMsigDB

Substrates (24):
ARHGDIB, BLNK, BTK, CBL, CFTR, CTTN, DUSP3, FCGR2A, FCGR2C, GCSAM, HCLS1, IKZF1, LAT2, LCP2, MAPT, PIP5K1B, PLCG1, PLCG2, RHBG, SHC1, SLC4A1, SNCA, STAT5A, SYK
